Organism: Xenopus laevis
Source: Gene Ontology annotations
Aspect: biological process
Evidence codes: IEA electronic annotation; ISS sequence or structural similarity

Genes annotated directly (1):
- app.L (amyloid beta precursor protein L homeolog): acts upstream of or within, ISS

Genes annotated directly: acts upstream of or within, IEA (5):
- btbd9.L (BTB (POZ) domain containing 9 L homeolog)
- btbd9.S (BTB (POZ) domain containing 9 S homeolog)
- sez6l.S (seizure related 6 homolog-like S homeolog)
- sez6l2.L (seizure related 6 homolog like 2 L homeolog)
- sez6l2.S (seizure related 6 homolog like 2 S homeolog)

GO term: adult locomotory behavior
Locomotory behavior in a fully developed and mature organism.
Identifier: GO:0008344
Synonyms: adult locomotory behaviour
Parent terms: is a locomotory behavior; is a adult behavior
